Factor: OSR1 (odd-skipped related transcription factor 1)
Species: Homo sapiens
Database: ChIP-Atlas target genes
Method: ChIP-seq peaks within 1 kb of the transcription start site, averaged over public experiments; at most 1,000 genes are listed

Genes ranked by mean peak score (28):
NPAS4 P4HB MPND XKR6 HTR5A SAMD9L UBALD2 UBE3C ARID4A SUMO3 IQSEC3 SUMO2 BMAL1 PDE4A AP3M2 SFT2D2 GALM CYB5R4 SDHAF3 RNF130 TBL1X FGGY NAPEPLD ZBTB14 TYW2
XKR7 ATP5MC2 ZNF518A
